Set: epicuticle
Species: Homo sapiens
Database: Harmonizome dataset TISSUES Text-mining Tissue Protein Expression Evidence Scores
Description: An outermost waxy layer of the insect exoskeleton. (BRENDA Tissue and Enzyme Source Ontology, BTO_0001601)
Set type: tissue
Association: protein-tissue associations from automated text-mining of biomedical literature
Measurement: association by text-mining

Genes (26):
- TCN1 (transcobalamin 1)
- TCN2 (transcobalamin 2)
- LCMT2 (leucine carboxyl methyltransferase 2)
- CBLIF (cobalamin binding intrinsic factor)
- TYR (tyrosinase)
- TGM1 (transglutaminase 1)
- CDKN1C (cyclin dependent kinase inhibitor 1C)
- FTL (ferritin light chain)
- FTH1 (ferritin heavy chain 1)
- FA2H (fatty acid 2-hydroxylase)
- HMGA2 (high mobility group AT-hook 2)
- HPGDS (hematopoietic prostaglandin D synthase)
- TUBA1A (tubulin alpha 1a)
- DES (desmin)
- DDC (dopa decarboxylase)
- LGALS1 (galectin 1)
- DHFR (dihydrofolate reductase)
- MGAM (maltase-glucoamylase)
- LAP3 (leucine aminopeptidase 3)
- ITGA2 (integrin subunit alpha 2)
- CD83 (CD83 molecule)
- PPIG (peptidylprolyl isomerase G)
- NT5E (5'-nucleotidase ecto)
- ALB (albumin)
- ACTB (actin beta)
- ACTG1 (actin gamma 1)
